Organism: Aspergillus nidulans FGSC A4
Source: Gene Ontology annotations
Aspect: molecular function
Evidence codes: IBA biological aspect of ancestor; IEA electronic annotation

Genes annotated directly (1):
- lia1: enables, IBA; IEA

GO term: deoxyhypusine monooxygenase activity
Catalysis of the reaction: protein N6-(4-aminobutyl)-L-lysine + donor-H2 + O2 = protein N6-((R)-4-amino-2-hydroxybutyl)-L-lysine + acceptor + H2O.
Identifier: GO:0019135
Synonyms: deoxyhypusine hydroxylase activity
Parent terms: is a monooxygenase activity; is a oxidoreductase activity, acting on paired donors, with incorporation or reduction of molecular oxygen; is a catalytic activity, acting on a protein
